Relations of Homo sapiens PKD1L1-AS1 in curated interaction databases, through Pathway Commons

PKD1L1-AS1 interacts with CACNA2D1 (IntAct/BioGRID) [PMID 28514442, 33961781]; CACNA2D2 (IntAct/BioGRID) [PMID 28514442, 33961781]; CEP43 (IntAct/BioGRID) [PMID 28514442, 33961781]; DDI2 (IntAct/BioGRID) [PMID 28514442]; ECE1 (IntAct/BioGRID) [PMID 28514442]; HLA-A (IntAct/BioGRID) [PMID 28514442, 33961781]; PASK (IntAct/BioGRID) [PMID 28514442, 33961781]; UBB (IntAct/BioGRID) [PMID 28514442, 33961781].